# macrophage chemotaxis

Organism: Homo sapiens
Source: Harmonizome dataset GO Biological Process Annotations
Set type: biological process
Association: gene-biological process associations from curated gene annotations
Measurement: association by literature curation

The movement of a macrophage in response to an external stimulus. (Gene Ontology, GO_0048246)

Genes (14):
- AZU1 (azurocidin 1)
- CCL2 (C-C motif chemokine ligand 2)
- CCL3 (C-C motif chemokine ligand 3)
- CCL5 (C-C motif chemokine ligand 5)
- CKLF (chemokine like factor)
- CX3CL1 (C-X3-C motif chemokine ligand 1)
- CX3CR1 (C-X3-C motif chemokine receptor 1)
- EDN2 (endothelin 2)
- EDNRB (endothelin receptor type B)
- LGALS3 (galectin 3)
- MYO9B (myosin IXB)
- NUP85 (nucleoporin 85)
- SAA1 (serum amyloid A1)
- SFTPD (surfactant protein D)

Link: http://amigo.geneontology.org/amigo/term/GO:0048246
